Organism: Dictyostelium discoideum
Source: Gene Ontology annotations
Aspect: molecular function
Evidence codes: IBA biological aspect of ancestor; IEA electronic annotation

Genes annotated directly (7):
- DDB_G0267918 (hypothetical protein): enables, IBA
- eIF3s8 (eIF-3 p110): enables, IEA
- eIF2s2 (eIF-3 beta): enables, IBA
- rpb4 (DNA-directed RNA polymerase II subunit 4): enables, IBA
- eIF3s5 (Mov34/MPN/PAD-1 family protein): enables, IEA; IBA
- eIF2b5 (bacterial transferase hexapeptide repeat-containing protein): enables, IEA; IBA
- eIF3s9 (RNA recognition motif-containing protein RRM): enables, IEA

Further genes annotated to more specific terms (2):
febA, eIF5

GO term: translation initiation factor binding
Binding to a translation initiation factor, any polypeptide factor involved in the initiation of ribosome-mediated translation.
Identifier: GO:0031369
Parent terms: is a protein binding
Child terms with annotated genes: eukaryotic initiation factor 4E binding (1); eukaryotic initiation factor eIF2 binding (1)
